Organism: Homo sapiens
Source: Enrichr library Virus-Host PPI P-HIPSTer 2020
Set type: human proteins that interact, or are predicted to interact, with a virus or viral protein
Resource: http://phipster.org/

Genes (50):
- ESR1 (estrogen receptor 1)
- TRAF2 (TNF receptor associated factor 2)
- HSP90AA1 (heat shock protein 90 alpha family class A member 1)
- YWHAB (tyrosine 3-monooxygenase/tryptophan 5-monooxygenase activation protein beta)
- SRPK2 (SRSF protein kinase 2)
- CTNNB1 (catenin beta 1)
- SFN (stratifin)
- TP53 (tumor protein p53)
- YWHAZ (tyrosine 3-monooxygenase/tryptophan 5-monooxygenase activation protein zeta)
- TERF1 (telomeric repeat binding factor 1)
- ATM (ATM serine/threonine kinase)
- TRIB3 (tribbles pseudokinase 3)
- DIAPH1 (diaphanous related formin 1)
- EZR (ezrin)
- CD8A (CD8 subunit alpha)
- ELAVL1 (ELAV like RNA binding protein 1)
- STAT3 (signal transducer and activator of transcription 3)
- TAP2 (transporter 2, ATP binding cassette subfamily B member)
- FASLG (Fas ligand)
- VCP (valosin containing protein)
- TK1 (thymidine kinase 1)
- YWHAE (tyrosine 3-monooxygenase/tryptophan 5-monooxygenase activation protein epsilon)
- STAT1 (signal transducer and activator of transcription 1)
- HSP90AB1 (heat shock protein 90 alpha family class B member 1)
- EVL (Enah/Vasp-like)
- SOS2 (SOS Ras/Rho guanine nucleotide exchange factor 2)
- BAG3 (BAG cochaperone 3)
- DAAM1 (dishevelled associated activator of morphogenesis 1)
- EP300 (EP300 lysine acetyltransferase)
- TERF2 (telomeric repeat binding factor 2)
- CUL1 (cullin 1)
- VARS1 (valyl-tRNA synthetase 1)
- LILRB1 (leukocyte immunoglobulin like receptor B1)
- YWHAG (tyrosine 3-monooxygenase/tryptophan 5-monooxygenase activation protein gamma)
- SRC (SRC proto-oncogene, non-receptor tyrosine kinase)
- YWHAQ (tyrosine 3-monooxygenase/tryptophan 5-monooxygenase activation protein theta)
- CSNK2A1 (casein kinase 2 alpha 1)
- APP (amyloid beta precursor protein)
- CBX5 (chromobox 5)
- YWHAH (tyrosine 3-monooxygenase/tryptophan 5-monooxygenase activation protein eta)
- CUL3 (cullin 3)
- NPM1 (nucleophosmin 1)
- WASF1 (WASP family member 1)
- GRB2 (growth factor receptor bound protein 2)
- CDK2 (cyclin dependent kinase 2)
- ABL1 (ABL proto-oncogene 1, non-receptor tyrosine kinase)
- VCAM1 (vascular cell adhesion molecule 1)
- FN1 (fibronectin 1)
- EGFR (epidermal growth factor receptor)
- BRCA1 (BRCA1 DNA repair associated)

Set: Human calicivirus Hu/NLV/GII/MD145-12/1987/US full_polyprotein 1..1699
